neuron projection regeneration (GO:0031102)
Danio rerio, FishEnrichr library GO Biological Process GeneRIF Predicted zscore

Set type: genes predicted for the term from their co-expression with genes already linked to it

Genes (66):
otpa, fezf2, sox19b, slc6a5, insm1a, myf6, cav3, bmp15, pth1a, pax6b, jmjd6, cavin4b, micall2b, six3b, evx2, slc25a25a, cacna1aa, nr2f2, irx4a, ahctf1, vsx2, tmod4, vim, fez1, nme2b.2,
mid1ip1l, glra1, mylipa, shox2, stac3, gnb1a, calb2b, hmx1, ca15b, mab21l1, chrnd, rln1, mt2, atp2a1, vdac2, ppp1r14aa, xpr1b, micall2a, pdlim7, ascl1a, vsx1, smyd1a, otpb, lmo7b, tnnt3a,
rapsn, caprin2, olig2, slc16a3b, buc, robo1, atp1a2a, mylpfa, cldnk, prnpa, cap2, dnmt1, ptmaa, foxg1a, mybpc2b, ngs
